Organism: Bos taurus
Source: Gene Ontology annotations
Aspect: molecular function
Evidence codes: IBA biological aspect of ancestor; IEA electronic annotation

Genes annotated directly (3):
- PHF2 (PHD finger protein 2): enables, IBA
- KDM3B (lysine demethylase 3B): enables, IEA; IBA
- KDM3A (lysine demethylase 3A): enables, IEA; IBA

Genes annotated directly: enables, IEA (4):
HR, JMJD1C, KDM1A, KDM4C

Genes annotated directly: enables, IBA; IEA (4):
KDM4A, KDM4B, KDM7A, LOC524768

Further genes annotated to more specific terms (1):
PHF8

GO term: histone H3K9 demethylase activity
Catalysis of the removal of a methyl group from a modified lysine residue at position 9 of the histone H3 protein.
Identifier: GO:0032454
Synonyms: histone demethylase activity (H3-K9 specific); histone H3-K49 demethylase activity; histone H3-methyl-lysine-9 demethylase activity
Parent terms: is a histone H3 demethylase activity
Child terms with annotated genes: histone H3K9me/H3K9me2 demethylase activity (6); histone H3K9me2/H3K9me3 demethylase activity (5)
